# cel-miR-1830

Organism: Caenorhabditis elegans
Source: TargetScan Worm 6.2
Method: predicted from conserved seed matches in 3' UTRs; 8mer sites are usually the strongest, then 7mer-m8 and 7mer-A1

Predicted targets with a conserved site (23):
lin-14 slt-1 B0361.9 C18C4.5 ima-3 vps-15 K05F1.6 crp-1 alh-4 mdt-26 C04E6.4 unk-1 suca-1 rpia-1 dkf-2 acr-2 mdt-15 npr-41 cbp-1 sqst-1 pqn-73 F42H10.3 F26A10.2
